rno-miR-218a-5p
Rattus norvegicus, miRDB v6.0

Method: targets predicted by MirTarget, scored from 50 to 100; a score above 80 is most likely real

Predicted targets, score 80 to 90 (95):
Fzd4, Edem1, Rab6a, Ptprm, Pdgfra, Cpne8, Bpnt2, Dazap1, Med17, Fbxl14, Golga7, Ptp4a1, Cul3, Rab1a, Nucb2, Insyn2a, Wdr44, Slc12a2, Cert1, Gsdma, Khdrbs1, Flrt3, Tob1, Gskip, Pbx2,
Fam3c, Kcnh1, Ubqln2, Sertad4, Npas2, Polr1f, Tspan5, Cep55, Tacc1, Purb, Ankrd27, Pum2, Asic1, Rcbtb1, Epha5, Sft2d3, Yeats4, Vopp1, Kctd9, Kcnd2, Thoc2, Eif2ak3, Tp53inp2, Fgl2, Clcn3,
Cacna1g, Rhoq, Daam1, Trhde, Eif5a2, Gpr45, Ptprr, Plekhg1, Rnf139, Zmiz2, Zmiz1, Adgrb3, Slc16a7, Sertad2, Nhsl3, Igsf11, Grip1, Ncan, Esm1, Klf9, Gprc5b, Lasp1, Snx4, Jade1, Arl8b,
Ssr3, Plgrkt, Mbnl3, Rgs17, Anxa13, Sfrp2, Tmem178a, Inhbb, Mab21l3, Rps6ka3, Rcor1, Trim9, Gnb1, Man2a1, Rtkn2, Bltp3b, Ptprn2, Spmap2l, Fam20b, Proz

Predicted targets, score 90 to 100 (56):
- Hs3st2 (heparan sulfate-glucosamine 3-sulfotransferase 2)
- Pold3 (DNA polymerase delta 3, accessory subunit)
- Ddx41 (DEAD-box helicase 41)
- Mdga1 (MAM domain containing glycosylphosphatidylinositol anchor 1)
- Chm (CHM Rab escort protein)
- Shank2 (SH3 and multiple ankyrin repeat domains 2)
- Sorcs1 (sortilin-related VPS10 domain containing receptor 1)
- Vat1 (vesicle amine transport 1)
- Gnas (GNAS complex locus)
- Tlr4 (toll-like receptor 4)
- Mospd1 (motile sperm domain containing 1)
- Brinp3 (BMP/retinoic acid inducible neural specific 3)
- Kcnj6 (potassium inwardly-rectifying channel, subfamily J, member 6)
- Pld5 (phospholipase D family, member 5)
- Anks1b (ankyrin repeat and sterile alpha motif domain containing 1B)
- Ube2h (ubiquitin-conjugating enzyme E2H)
- Nup50 (nucleoporin 50)
- Hoxd10 (homeo box D10)
- Zfyve26 (zinc finger FYVE-type containing 26)
- Snx18 (sorting nexin 18)
- Slc66a3 (solute carrier family 66 member 3)
- Vps37a (VPS37A subunit of ESCRT-I)
- Rassf2 (Ras association domain family member 2)
- Pcmtd2 (protein-L-isoaspartate (D-aspartate) O-methyltransferase domain containing 2)
- Ca2 (carbonic anhydrase 2)
- Zbtb11 (zinc finger and BTB domain containing 11)
- Rara (retinoic acid receptor, alpha)
- Kirrel3 (kirre like nephrin family adhesion molecule 3)
- Ret (ret proto-oncogene)
- Klhl29 (kelch-like family member 29)
- Ebf3 (EBF transcription factor 3)
- Usp32 (ubiquitin specific peptidase 32)
- Hapln1 (hyaluronan and proteoglycan link protein 1)
- Calcrl (calcitonin receptor like receptor)
- Ppp4r3b (protein phosphatase 4, regulatory subunit 3B)
- Lgr4 (leucine-rich repeat-containing G protein-coupled receptor 4)
- Tmem25 (transmembrane protein 25)
- Reln (reelin)
- Herpud2 (HERPUD family member 2)
- Cttnbp2nl (CTTNBP2 N-terminal like)
- Stam2 (signal transducing adaptor molecule 2)
- Slc6a1 (solute carrier family 6 member 1)
- Rimbp2 (RIMS binding protein 2)
- Rabep1 (rabaptin, RAB GTPase binding effector protein 1)
- Mier3 (MIER family member 3)
- Rnf41 (ring finger protein 41)
- Hook1 (hook microtubule-tethering protein 1)
- Sh3kbp1 (SH3 domain-containing kinase-binding protein 1)
- Grm1 (glutamate metabotropic receptor 1)
- Acsl1 (acyl-CoA synthetase long-chain family member 1)
- Hivep1 (HIVEP zinc finger 1)
- Rnf103 (ring finger protein 103)
- Wnt2b (Wnt family member 2B)
- Hectd2 (HECT domain E3 ubiquitin protein ligase 2)
- Ermp1 (endoplasmic reticulum metallopeptidase 1)
- Dhtkd1 (dehydrogenase E1 and transketolase domain containing 1)
